# Secernentea Infections

Organism: Homo sapiens
Source: Enrichr library Rare Diseases AutoRIF Gene Lists
Set type: genes associated with a disease
Resource: https://amp.pharm.mssm.edu/geneshot/

Genes (106):
- CCL2 (C-C motif chemokine ligand 2)
- BID (BH3 interacting domain death agonist)
- BORA (BORA aurora kinase A activator)
- IL33R (interleukin 33 receptor)
- TST (thiosulfate sulfurtransferase)
- TSLP (thymic stromal lymphopoietin)
- IL5 (interleukin 5)
- CRP (C-reactive protein)
- CXCL1 (C-X-C motif chemokine ligand 1)
- ITCH (itchy E3 ubiquitin protein ligase)
- C3 (complement C3)
- GATA3 (GATA binding protein 3)
- MFF (mitochondrial fission factor)
- MIF (macrophage migration inhibitory factor)
- SACS (sacsin molecular chaperone)
- IL33 (interleukin 33)
- MYD88 (MYD88 innate immune signal transduction adaptor)
- CD40 (CD40 molecule)
- CD14 (CD14 molecule)
- ALB (albumin)
- PALM (paralemmin)
- REN (renin)
- F2 (coagulation factor II, thrombin)
- CCL11 (C-C motif chemokine ligand 11)
- KIT (KIT proto-oncogene, receptor tyrosine kinase)
- KY (kyphoscoliosis peptidase)
- PTGS2 (prostaglandin-endoperoxide synthase 2)
- CEL (carboxyl ester lipase)
- MARS1 (methionyl-tRNA synthetase 1)
- FOXP3 (forkhead box P3)
- TES (testin LIM domain protein)
- ACE (angiotensin I converting enzyme)
- ARC (activity regulated cytoskeleton associated protein)
- TPM3 (tropomyosin 3)
- MPG (N-methylpurine DNA glycosylase)
- APP (amyloid beta precursor protein)
- GAL (galanin and GMAP prepropeptide)
- TLR2 (toll like receptor 2)
- EGF (epidermal growth factor)
- IL13 (interleukin 13)
- GLA (galactosidase alpha)
- FST (follistatin)
- TLR9 (toll like receptor 9)
- CASP3 (caspase 3)
- LOX (lysyl oxidase)
- CD4 (CD4 molecule)
- POLE (DNA polymerase epsilon, catalytic subunit)
- ADA (adenosine deaminase)
- HP (haptoglobin)
- PGP (phosphoglycolate phosphatase)
- SP6 (Sp6 transcription factor)
- IL2RA (interleukin 2 receptor subunit alpha)
- PARVA (parvin alpha)
- CIC (capicua transcriptional repressor)
- DST (dystonin)
- BCR (BCR activator of RhoGEF and GTPase)
- TTPA (alpha tocopherol transfer protein)
- TANK (TRAF family member associated NFKB activator)
- CCR3 (C-C motif chemokine receptor 3)
- RETNLB (resistin like beta)
- GAPDH (glyceraldehyde-3-phosphate dehydrogenase)
- F5 (coagulation factor V)
- STH (saitohin)
- GAN (gigaxonin)
- IL4 (interleukin 4)
- MLN (motilin)
- CD19 (CD19 molecule)
- STAT6 (signal transducer and activator of transcription 6)
- IL10 (interleukin 10)
- TLR4 (toll like receptor 4)
- NOS2 (nitric oxide synthase 2)
- TGFB1 (transforming growth factor beta 1)
- STRADA (STE20 related adaptor alpha)
- APC (APC regulator of Wnt signaling pathway)
- CD80 (CD80 molecule)
- TNF (tumor necrosis factor)
- MARCO (macrophage receptor with collagenous structure)
- VIT (vitrin)
- SRI (sorcin)
- RAG1 (recombination activating 1)
- F3 (coagulation factor III, tissue factor)
- MIP (major intrinsic protein of lens fiber)
- CHAD (chondroadherin)
- CD69 (CD69 molecule)
- RHO (rhodopsin)
- RAG2 (recombination activating 2)
- IL17C (interleukin 17C)
- ABO (ABO, alpha 1-3-N-acetylgalactosaminyltransferase and alpha 1-3-galactosyltransferase)
- MAL (mal, T cell differentiation protein (MAL blood group))
- IL3 (interleukin 3)
- ARG1 (arginase 1)
- GFAP (glial fibrillary acidic protein)
- CCL24 (C-C motif chemokine ligand 24)
- CD28 (CD28 molecule)
- GAA (alpha glucosidase)
- BAD (BCL2 associated agonist of cell death)
- IVD (isovaleryl-CoA dehydrogenase)
- PAM (peptidylglycine alpha-amidating monooxygenase)
- POR (cytochrome p450 oxidoreductase)
- MCAM (melanoma cell adhesion molecule)
- PON1 (paraoxonase 1)
- ANG (angiogenin)
- CD86 (CD86 molecule)
- CTLA4 (cytotoxic T-lymphocyte associated protein 4)
- MBP (myelin basic protein)
- CCL17 (C-C motif chemokine ligand 17)
